Organism: Homo sapiens
Source: Harmonizome dataset LOCATE Curated Protein Localization Annotations
Set type: cellular component
Association: protein-cellular component associations from low-throughput or high-throughput protein localization assays
Measurement: association by data aggregation

Genes (269):
SERPINF1, PRSS16, GOT1L1, SLC30A7, TRAF7, PGAP3, SLC1A5, SCG5, GRM1, BIRC6, VAMP1, FGFR2, PMEL, ATP1A1, VWF, DSC1, DTNBP1, VPS41, SLC30A5, P2RX4, CD207, ANXA6, REG1A, ZFYVE1, ADCYAP1,
VTI1B, CANX, CCR3, DPYSL3, SLC6A16, DEFA5, TRHR, PTPN9, RAB3GAP2, BDNF, DNAJC5, ZNRF1, CADPS2, CAMP, RIMS1, YWHAZ, SNAP29, TRPV5, TP53INP2, SEL1L, CNP, SYT2, AP1M2, AP3S2, CTSB,
LAMP2, SYN2, SV2C, DCT, SLC18A2, VPS54, AP1S3, RAB27A, EPS15, RNASE4, AP1M1, DOC2A, EDAR, VPS37C, WIPF1, SCG3, ELANE, CPA3, AP1G2, RHOBTB1, GRIK5, GZMM, FASN, CASKIN1, ATP6AP1,
ADAMTS1, PICALM, IAPP, CGB3, CERKL, CLC, AVPR1B, SCRG1, SYT11, YWHAB, AP1S2, MAP6, UQCC1, SV2B, RAB29, AP1S1, YKT6, SLC30A8, KCNC3, DRD3, GCK, TPSB2, SYN3, TRPV1, BLOC1S6,
GPNMB, FGFR3, SCAMP5, TAOK2, PAM, SYPL1, PDIA4, RAB3D, GKN1, SVOP, AQP5, CMA1, ITGAM, APPBP2, AP1G1, SERHL, GAL, CACNA1F, SLC17A6, GRM8, CAPG, KIF1B, ANXA2, SEC23A, PCSK2,
AQP2, AP3B1, RNF5, SYT1, NPC1, MMP14, RAB6A, WDR7, EHD1, ATP6V1B2, SYT7, ARSB, PCSK5, GNAL, STXBP2, PRTN3, SYTL2, NCS1, MYH11, ADGRL4, STXBP5, ICA1, DEFA6, GPRC5A, NEU1,
SLC3A2, CNTN1, REEP6, SYTL5, RAB3A, TYRP1, RASIP1, N4BP3, TPSG1, HSPA9, ANK2, STOM, ITSN1, VNN2, RAB11FIP1, SYT5, PTPRN, IFNB1, SYNJ1, ADCY3, SLC6A5, SLC30A2, SNAP23, CCT4, VAMP7,
DGKD, PGK1, CLTC, DMXL2, PRKN, PRDX1, DGKH, CALU, RAB3C, NTF3, GP2, EHD3, CHKA, GHRL, GLOD4, RAB8B, DNM1, CLCN3, PDIA6, PPBP, GNLY, SERPINB5, MAPK8IP3, SEPTIN5, CLINT1,
RAB26, RPH3AL, ATP1B3, GZMK, NUMB, DYNC1H1, RIN3, SYNGAP1, PLPP2, WHRN, ERP29, SLC39A3, CTSD, CADPS, HSPD1, HIP1R, PDIA3, FRAS1, LCN2, SEC31A, NPTX1, ANXA7, SCAMP1, PDCD6IP, AZU1,
SYNGR1, SCAMP2, GGA1, AQP6, RAB3B, ZDHHC8, SYT4, SLC22A1, SYNGR3, RAB11FIP4, GANAB, AP3B2, AP3D1, CHMP4A, PTCH2, OPRK1, RIN2, DEFA4, BICD1, SEC22B, AP2A1, ATP6V1G2, GGA3, EPN2, TLR1,
RAB11FIP3, SCGB1A1, SEPTIN6, CPE, M6PR, RAB37, PPIB, ATM, DPP7, SORBS2, MCOLN3, RAB35, MALL, RPH3A, CSNK1A1, MYO6, CST7, TPSD1, SLC32A1

Gene list: membrane-bounded vesicle
Any small, fluid-filled, spherical organelle enclosed by a lipid bilayer. (Gene Ontology, GO_0031988)
Link: http://locate.imb.uq.edu.au/searchpages/HumanGO:0031988.shtml
